GO term: THO complex part of transcription export complex
Species: Mus musculus
Database: Gene Ontology annotations
Description: The THO complex when it is part of the TREX (TRanscription EXport) complex that is involved in coupling transcription to export of mRNAs to the cytoplasm. In S. cerevisiae, it is composed of four subunits: Hpr1, Tho2, Thp1, and Mft1, while the human complex is composed of 7 subunits.
Identifier: GO:0000445
Synonyms: THO complex part of TREX complex
Parent terms: is a THO complex; part of transcription export complex
Aspect: cellular component
Evidence codes: IBA biological aspect of ancestor; IEA electronic annotation; ISO sequence orthology; ISS sequence or structural similarity

Genes annotated directly (7):
- Thoc3 (THO complex 3): part of, ISS; IBA; IEA; ISO
- Thoc5 (THO complex 5): part of, IBA; ISO
- Thoc1 (THO complex 1): part of, IBA; IEA; ISO
- Thoc2l (THO complex subunit 2-like): part of, IBA; ISO
- Thoc7 (THO complex 7): part of, IEA; IBA; ISO
- Thoc6 (THO complex 6): part of, IEA; ISO
- Thoc2 (THO complex 2): part of, IBA; IEA; ISO
